# ZNF384

Organism: Homo sapiens
Source: Harmonizome dataset JASPAR Predicted Human Transcription Factor Targets 2025
Set type: transcription factor
Association: target gene-transcription factor associations predicted using known transcription factor binding site motifs
Measurement: association by computational motif search

zinc finger protein 384. This gene encodes a C2H2-type zinc finger protein, which may function as a transcription factor. This gene also contains long CAG trinucleotide repeats that encode consecutive glutamine residues. The protein appears to bind and regulate the promoters of the extracellular matrix genes MMP1, MMP3, MMP7 and COL1A1. Studies in mouse suggest that nuclear matrix transcription factors (NP/NMP4) may be part of a general mechanical pathway that couples cell construction and function during extracellular matrix remodeling. Alternative splicing results in multiple transcript variants. Recurrent rearrangements of this gene with the Ewing's sarcoma gene, EWSR1 on chromosome 22, or with the TAF15 gene on chromosome 17, or with the TCF3 (E2A) gene on chromosome 19, have been observed in acute leukemia. A related pseudogene has been identified on chromosome 7. [provided by RefSeq, Apr 2011] (NCBI Entrez Gene Database, 171017)

Genes (2500):
H4C15 ZDHHC4 IL3RA DDB2 SPDYE8 KLHL12 GPATCH1 EBF1 CARNS1 F12 TPSB2 ATIC CRCP NIBAN2 H3C7 WDR70 RAB10 NAPEPLD VWC2 MAFF DPEP2NB BCL11B CABS1 BABAM1 SPINT2
H2AC11 FAM170A TTLL13 MYBL2 EFCAB9 MMP12 TMSB4Y HLA-F MAVS NOP58 ZNF687 RORA FANCG SYT12 CD163L1 ZNF880 KHDC1L STIP1 DAZAP2 CCT5 ATPSCKMT CDC42EP1 CGN APOL5 ALDOB
HROB NIPSNAP2 CCN4 IL9R GSTP1 ATP6V0A1 PGAP6 L1TD1 TJP3 MRPL4 MED28 FUT3 LPO OGFOD2 ZNF487 MIIP YY2 KCNRG SCN1A GNB5 LRRC37A3 IFNK OR1L8 TAF7L PF4
ALG5 COX6A1 PAFAH1B1 DIS3L AKR1A1 PRDX1 UGT2B4 ADAD1 VAMP7 SEPTIN8 ZNF521 SENP7 STAP2 TUBGCP4 EI24 ZNF706 SLC35G6 SPMAP1 EXOSC3 PMEL PKIG MISP3 TRIM43B PDHX PPCDC
OR5C1 TMSB10 SH3KBP1 HNRNPAB BCKDK CD160 SSX2B SETDB2 PHYH TMIGD1 SPDYE18 TRIM15 RPS21-DT SERPINE1 GNG14 GPR32 TP53BP1 CLNS1A C3AR1 AIFM2 BANP TMEM39B RRAD SPDYE11 CTHRC1
SULT1C4 CENPS-CORT CALR3 SURF6 ZC3H6 MED23 PTHLH RBP7 STAP1 ERICH5 HAUS1 ATP5F1A GPR34 RNF212B CFLAR GTF2IRD2B UPK3BL1 FAM9B RFTN2 CDH19 NXF2 FZD9 JAM2 COX6B1 SPDYE12
SYT17 PAGR1 MRPS17 AVEN PAPPA SSX4 CRLF2 HAS2 IGFLR1 MIER3 ARHGAP11B SERPINB6 TMED2 PDCD2L SNX27 ADAM20 PMPCB NUMB MS4A12 CDPF1 COX7B2 PCDHGA1 SMARCAL1 RAB3GAP1 FBXO16
PSMA7 MEIOB TM6SF1 TIAM2 MTRES1 H6PD ENPP3 NMI RPA4 GCDH HHLA2 SPINK6 FNDC3B SRGN SPATA31A3 MTHFD2 GNAT1 BCL11A TEKTL1 FXYD4 SLC7A8 EXTL3 ZCCHC3 SLCO1B1 NKX2-5
THOP1 HOOK2 CDKL2 SPAG4 H2BC4 OR13A1 EFHD1 SCN3A MUC20 RPS27A KANSL1 TSPO OCM CLEC18B ZBTB5 IFNAR2 CASP9 SH2D3C PIGBOS1 PPP1R15A ABHD17C KRTAP10-11 RAB11A PKN2 MRNIP
NT5M PADI3 CDK12 GPT2 PUS1 COX7A2L IQCF3 ATG101 SCNN1B WDR89 CHRM5 MRPL42 SMIM31 SPATA31C1 PCBD2 ATG4D CPM ANKLE1 FHIP2B POLR3K S100PBP REPIN1 CFAP300 PSMD4 RSPH14
TACC1 KASH5 MARCHF2 AMPD2 MORN3 SMAD4 GMEB1 SAGE1 MICA KLHL7 DCAF1 DDX27 KLF6 CDK11A RAB27A PIGB ACSM4 OTUB1 CLPTM1 IFT140 CRAMP1 CLEC4G ZNF575 OR4X2 MRPL13
CTSB RPL3L DHRS7 FRRS1 MARK1 ALDH3A2 SLC2A11 SLC17A4 LRTOMT LRRC51 ZNF721 CDKL4 FURIN METTL23 ZNF365 PLA2G1B SLAMF7 ATG13 ARMS2 EFR3B SMARCA5 ACP7 PRDM9 ITIH1 MAP1LC3C
SUGCT REP15 CERK PRR27 TAF5 ANTKMT LDHA FAM246B LUZP4 AFF3 SLC25A15 LIMK1 SFI1 TMEM94 FUT5 TCTN1 FKBPL E2F6 FGF14 SIL1 RMND5B MCMBP SEC23IP SPDYE17 MTO1
CGAS PGAP1 SSR3 ADAMTSL1 PRKCG FAT4 SIN3B SRSF3 PRPF3 SLC38A1 CLASRP SBK3 UQCRC1 PDIA3 FMR1NB SCG2 NME2 ZSCAN25 ACOT1 SRGAP1 TMC1 SLK EIF2S3 EPC1 NME1
NPEPPS IRGC PARG UQCRB NIT2 TTI2 IGSF1 PLA2G4C UVSSA GLMN PRL ZSWIM4 NOL6 ZNF43 RB1CC1 GPC3 KPNA6 SOWAHA PLAU MPHOSPH9 REG4 AP5S1 PPP1R9B NHERF4 ZSCAN9
CLDN2 IRF1 WDCP NUCB1 GAS2L3 ERVV-2 SRRM5 GRID2IP TRIM59 ZNF444 WWTR1 MCAT COQ5 CD36 PDE1B MTMR3 VIT PYY NAGS SELENOI NDUFS8 PLAC8L1 ZIM3 TICRR LCN12
STXBP1 SLC11A1 P2RX3 PGA4 PGA5 DTX2 CDR2 TXNRD1 NFX1 MED21 KCNH5 REC8 NR1I3 SENP5 BMPR1B MBLAC1 ACKR4 BMPR1A TUT1 TRIM60 CRTAP TOR1AIP1 ZNF460 PPP1R42 CTSK
KCNA4 CD52 COL5A2 ADAMTS6 METAP1 OR4N2 SETD6 OSCP1 OR52N4 RNASE6 IBA57 DEFB107A PIGG TIPE2 TNFAIP8L2-SCNM1 LRRFIP2 A4GNT NLRP2 FOLH1 ZNF57 ZSCAN12 RAB26 TMA16 SERPINE3 MYH3
HAPLN2 SLITRK1 FKBP1B NUDT19 IBSP CCNB3 ZNF549 NBDY COL26A1 FAM177A1 SSR1 CDC42SE1 ACSM5 RBCK1 TAAR5 ZDHHC17 NXF2B OBP2A NLRP9 TCF7L2 PPIAL4A OR5J2 SPATA12 MRPL53 DHODH
IKBKG CAPNS1 SPDL1 SEPSECS GATD3 CELA2A HSPBAP1 DCPS COLGALT1 RERG OR7G2 TRIM64 CANX DPH1 SLC52A1 CDY2A ORAI2 MYOCOS TUBA3E LILRB1 BNIP1 CDKN3 CIRBP RNF138 SHC1
ZBTB3 IDS HTR3D ITCH SETBP1 CEMIP2 PPM1N RNASEH2A TRAF4 UBE2T OR2M2 FBXO43 NCOA7 CLEC2L PLIN4 RMND1 ADGRE5 PGA3 HIGD1C AP2M1 UTP11 BARHL1 CLEC1B TAL2 G3BP2
LOC102724560 FIP1L1 MORC1 CTRC TMT1A ZNF507 MUSK PARD3 BRK1 MRO PI4K2B F9 HLA-A XRCC5 TNFRSF13B MKRN3 RAB11FIP1 AMPD1 SHBG ATCAY MCTS1 OR10G8 PIK3C3 PSMA8 SCGB3A2
UHMK1 TGIF2LY GTF3C3 PPIAL4E PI4K2A RAD51B PSMD1 TERB2 EIF3CL YKT6 ZNF572 CLEC1A FOXD4L1 CDH15 CACNA1D SPCS1 COIL SUN3 DNAJC5G CORO7-PAM16 OPN1MW3 DPPA3 SPEM3 ORAI1 OR14A16
SF3B2 DNAJB6 MED6 CRYGS DYNC2I2 BCAP29 TNFSF15 POLI GPR65 IL31RA ZNF843 HDAC8 TMEM174 FCSK GORAB VN1R1 PTP4A1 OR51L1 LRRTM1 ZNF98 RYBP GPRC5A ZNF544 SCN1B DNAJB13
IQGAP1 GNB2 FLII CDH11 MRFAP1 LTA4H ABCA10 PDPK1 CATSPERT MFSD11 KAT5 ARHGAP11A-SCG5 CALCOCO2 TMOD1 SLC7A9 SCML1 SYCP2L BMP3 SMARCD1 KCNJ6 C1D ZNF157 ETS1 RB1 DAAM2
PLCH2 ARRDC2 BCL9 NOP10 OR1K1 SETX GDNF TARM1 ENOX2 CARD8 CLCA4 ECT2L NENF GTF2A1 ZC3H12B ZC4H2 VWC2L MLST8 LGALS12 TFF2 CBR4 GNPTAB GPR149 SLC26A11 CTAGE8
YEATS2 SPNS1 HSD17B3 ANKUB1 CLN5 TMEM191C TTC24 FKBP4 GJA9 GAS2L1 PRAMEF11 GPX4 CBFB PYDC1 CD83 JPT1 MAPRE1 A2ML1 LYPD4 DMRTC2 PRRT1B PLK3 CRACR2A GALNT6 OTUD1
NCF1 PLOD1 FAM111A NUTM1 MAPK7 FAM25G NOP53 GABPB2 ZNF783 TNXB FAM246C CHID1 LONP2 RUNX1T1 OR6C3 ANKRD66 AACS MAGOHB MEF2B RFXANK BORCS8-MEF2B RBMS2 AASDH MLLT10 TARP
FZR1 PLEKHJ1 TRIM26 EN1 LIPC ZNF705A CCDC13 JCAD TAF12 SPRR2E MARCHF7 BAX ENTPD6 HTR3E RP1L1 CCDC200 ZYG11A MAP1B KXD1 EXD2 CDRT4 NACA PTPMT1 CBLL1 CFAP68
MCCD1 AP1M2 HOXD11 PARP9 DYDC2 CNOT6 BEND2 TMEM156 AKNA VNN2 CNOT8 MAGED2 COMMD3 NR4A1 CCDC18 PCMT1 ELMO2 CLEC4C GSDMB DNM1L ATAT1 PHF8 RANBP17 SNU13 SLC35A3
CAPN1 CNTNAP1 IL17C CA5A WSCD2 OR1F1 CASS4 RPS27 TRMT44 GLTPD2 ASMT NPIPB6 KRT40 FDPS MAPK8IP3 TIMM17A FPR1 SLC25A53 GCHFR RPSA CAPRIN2 CD300LD PROM1 SCYGR10 DNAJC16
DNAJC6 NUBP2 MRPL47 NDUFB5 GIMAP5 TMEM220 SENP6 RPL23A RBBP6 TYRO3 SERPINA3 C1GALT1C1 CD101 SORBS3 KIF18B RAB37 SLC6A13 CEACAM18 IFITM2 PRMT6 HTR3A LYZ SPATA21 ZC3H11B RPL26L1
SELENOP RUNX3 TMLHE SNRNP35 MYADM PTPN22 CLDN34 UBXN6 OR51E1 LURAP1 PWWP3A PCDHGB7 RDH12 TMEM209 SMG8 OR5F1 ZNF669 LAIR2 LOC107985101 MIOS AOAH GARIN1A SERHL2 SMN2 SMN1
ZNF713 MSANTD3-TMEFF1 TSPAN3 OR1A1 RHOXF2 HBB CLBA1 NOL10 TOM1L1 VHL LDLRAD4 ATP13A3 PHYHD1 IQGAP2 NBPF3 CD72 FNDC7 B4GALNT2 PFDN4 TRAPPC8 FAM110A LEPROTL1 TEX19 APBA3 APEX1
CPHXL2 MMP27 SLC39A8 SENP2 MIS18BP1 ZNF581 ZNF580 MED24 EVI5 CDCA4 LAMC2 GNG10 CLASP1 GALNT3 TMEM244 TGFBR3 OR12D1 COX5A REPS2 STT3A FGF12 GRIA2 UTY RLIG1 DEFA6
LAPTM4B ADGRL1 ASIC5 MPZ NPVF ACBD7 LRRC70 EDN1 NR1I2 CCSER2 ZNF221 OR5T3 WDTC1 ATP6AP1 ZNF623 ZNF791 ABCF1 CLPP MICU3 CCZ1B CDY1 RAB27B DDX25 HAUS5 STX10
CDC42SE2 INSIG2 OR2C1 MCM8 TLCD2 NSA2 PIWIL3 EDDM3A AGR2 IL17RE IZUMO2 RAB38 UEVLD MISFA PABPC3 DCAKD NAA25 CLDN10 M6PR ZNF582 AZIN1 KRTAP20-2 ASF1A UTP14A PDK2
SCAMP4 KCTD6 TLCD3B PPIAL4C UBOX5 HENMT1 VASP BEST4 PARN AS3MT ACSM6 RCCD1 GARS1 OLFML2A BORCS7 OR10J1 EFNA5 E4F1 UGT1A7 MCTS2 PNPLA7 REEP2 ERAP2 CHD9NB ELOF1
PDLIM5 ITGAL DEFB107B AXDND1 EPAS1 ZDHHC5 ZNF383 PDZD9 GLRX5 ANTXR2 PRAMEF6 ZKSCAN8 MAST3 RBM42 NUMA1 MLNR ANTXRL BPNT1 DDX19A SEMA3E NPIPB7 PCDHA7 COQ8B SIRT4 FGF16
GREM1 ACSM1 STK39 RBM19 SCPEP1 WSB1 LRRC19 CRACD CCDC63 RPL30 PARK7 MAP3K7 GPAA1 WTAP IER2 HMSD DCAF4L1 NAE1 ENDOG CHRNB3 CARHSP1 PDE4D SEMA6A ARTN RPL5
TIRAP IL33R IL18R1 PCDHA6 FXN PRAMEF26 ZNF705B TTC1 CIITA COPS3 STAC3 FOXJ2 TMEM63B CD200 SHOC2 MOGAT1 KMO IL36RN HPR TMEM278 DMRTB1 TGIF2LX NFILZ SAP30 RSPRY1
PSME3IP1 TBX3 SLC5A4 MICAL2 ZNF676 LRRN3 DHX16 RIPOR2 POMT1 NCR3 OR7C2 FMN1 EVI2A VTA1 MPLKIP GNAT3 FKTN ZNF169 NUDT15 SUCLA2 TLR1 FSD1L RRP1B MST1R APOBEC3F
ST3GAL5 RNF207 CDH18 F5 DNAJC19 DEFB108B TLR6 TERF2 CHRAC1 CCDC70 LGALS3BP TRIM58 PSMF1 ZNF564 ZNF700 SMIM9 BARHL2 MAP1S ZCCHC18 OR2H1 MAP2K1 TIPIN DSPP FRAT1 SUGP1
KHDC3L TUBD1 FAM151A TRMU THSD4 WDR5 DEFB105A OIT3 MAGEB18 TRMT9B ALDH1L1 BASP1 AMHR2 ZNF723 SSBP1 PLD3 TMEM202 DIABLO RRAS TOGARAM1 TGIF2 CYTH2 WDR19 AGR3 BBS1
FASTKD3 KANSL1L POLR1B GMNC SEC61A2 OR5BS1 CUTC COMMD3-BMI1 RGS8 VPS41 SPTLC1 SLCO1B3-SLCO1B7 TMEM88 CMC2 INTS5 CD37 VEGFD BRS3 SPICE1 MIPOL1 IL4 CAPSL KCNN1 ZNF618 HLA-DQA2
ALDH16A1 PCDHB15 SPATA31E1 HEPACAM2 CLK4 SLC25A26 OR4E1 SMPDL3B ASB11 RNF7 SPATS2L SLCO1B3 ZIC1 MID1IP1 PRR15 CCNJL EPB41L1 COA4 PAAF1 GOSR2 TRAPPC10 PSEN2 OBI1 MSH6 ARRB2
CDC42 MCM5 FER RIMBP2 ZNF620 ZNF619 CBL JCHAIN SEMA4F CDH10 RPS21 BANF1 SH3BP5 PSMB4 RASSF9 BCL2L14 PRIM2 NUP42 MED31 RFLNB GARIN6 VAMP5 PIK3R4 SLC35A5 TMEM63A
SGK3 RNF4 SLC23A1 DDX24 IFI27L1 DUS2 GALP NPM1 CFAP77 ZW10 ARHGAP9 HSCB SLC51B RAB34 ITPR3 PTPRD ABHD13 PLK4 OTP GRAMD1A HDAC1 TNFRSF10A IL22 CDSN ASCC1
LMAN1L OR5V1 ARL13A OR5I1 KCTD3 LAP3 OR4N5 PCOLCE SCGB2A1 NMUR2 MYLK4 SYNPO2L CDK1 IYD FERRY3 ARGFX HLA-DRA CRYGB BCS1L PCYOX1 ZNF224 RBMXL2 TMEM165 NRSN2 SPHK1
ICAM2 WDR88 OR4F17 SAMD1 SLC25A17 TDRD1 CCM2 CRIPTO3 UTS2 TYMS IL6ST WEE1 ARHGEF18 LMO3 FGD6 PPP4C CD180 ZNF597 ZNF366 ARL4A PIGL NAA60 ZNF347 ODF4 ZNF664
VAX1 CADPS2 SPATA7 KLC3 ZNF562 BFAR TGM7 SLC4A9 USP7 ZNF891 ZNF10 ZBTB32 CRTC1 LRRC74A ANGEL1 MGST1 ACCSL ZNF91 SH3BGRL NDUFS3 HVCN1 NCKAP1L IGFBP5 XAGE5 KDM1B
TPMT PPP5C GNAS PDP2 LGALSL NDUFAF1 CCDC179 SPIRE2 SCP2D1 HTR1E SLC35C1 HDAC2 COL6A5 NOP56 FMC1-LUC7L2 PFN4 MAP2K6 ZNF324 SNX31 MTRFR KIF6 IDI2 ZNF48 TTC17 C1S
ZNF546 VIL1 TOMM22 CEBPZOS MED20 SPINT1 ITGA10 IFT172 GGTLC1 OTOA OR2T6 CATIP DEFB126 COPS5 RGS21 PRR13 HSD17B6 SCFD1 PUS3 CCR2 ACMSD BCAS2 DBNDD2 TANGO6 SLC35F6
GPR142 SEC14L6 SLC39A10 TMEM214 KRTAP9-1 REEP3 AMTN SNAPC2 KLK13 AP1M1 TATDN3 PSKH2 PCGF2 ZNF554 EFHC2 DEUP1 PAN3 APOH RAD52 ERC1 ERH SLC39A9 PHGDH FCRL5 CCNY
METTL2B NUS1 GPHN SLC35G1 TMPRSS11A TTBK1 VPS72 STOX1 CRTAM ZNF350 NFKBIZ MKRN2 SPDYE16 SEPTIN14 OR5AC2 CEBPG RBM17 NFIA VCAM1 SLC25A45 NCKAP5 DGAT2 PTPRB ZFYVE1 TAB1
AHNAK TMIGD2 MEF2C MRPS5 LHFPL7 SEC14L3 PPP1R26 IFIT5 CHD3 TRIM69 CUL4B SERPINB10 SPESP1 UGT2B10 FAM217A SLC39A3 PAIP2 OR11A1 PEBP1 VSIG10 GABRR3 TOR1B VRK1 SERPINF1 THG1L
CLDN23 NT5C1B-RDH14 IRAK3 NIP7 KPNA7 OR4D11 OR5AL1 ASB16 STK11IP CHD9 RGPD8 SLFN12L RPAP2 OR2T8 IL27 BYSL ECM2 STK32C PLAUR ZNF354A FAABTP GLRX2 WFDC11 PCDHB2 CD200R1
MILR1 NLRP13 CD40LG VPS54 SYT1 CENPA OR5B12 POU6F2 TSPAN19 MSX2 YIPF6 CPAMD8 CYP4Z1 PRAMEF13 PRPF18 CTSV ST6GALNAC6 HMG20A LEUTX DNAJA3 UGT2B7 SGSM3 GPR15 DBR1 SOCS5
TMED6 PRADC1 FHDC1 ASDURF COMMD5 ZBED11 DEFB131B LRRC30 COPG1 WDR55 MLPH TCEAL6 TSLIG3C TAS2R50 GSTA4 PCDHGA12 ANGPTL3 DENND6A SLC25A38 CETN3 DAO CNTN6 FBXO27 SPAG1 OR4M2B
PLBD2 TMEM120B SGCZ RABEPK MOCS2 EVI2B EMC7 ALDH2 HSPB9 MDN1 TP53I13 EVX1 ATL1 BMX ZSCAN16 SLC7A11 TMPRSS4 CCDC197 PRAMEF4 CCNI TCEAL9 UNC13B INHBC ELAVL2 BCHE
HSPA4L CDC73 ST3GAL6 PROS1 YJU2B KRTAP20-4 BMP5 ARF6 MLANA UBL4B USP20 WFDC13 PAK1IP1 BICC1 TMEM222 WAC PAFAH1B2 ITPA NUGGC BLK CP SIRPD TERF1 MAGEB17 USP26
LRRC27 SLC31A2 CCDC181 MMP28 DIO2 SPINK1 ACP4 MOSPD3 TRIM49D2 MAPRE3 DSCAM ZNF222 ATP6V0D1 ATOH1 ANKRD40 SPMIP7 SET NEUROD6 SLC46A1 SPTA1 PHF10 ERMP1 LGALS14 CREB1 ERVV-1
DIS3L2 FCER1G LRRIQ1 OR1L1 POSTN ASB15 NUDT4 SLCO6A1 IFNL1 CNOT2 CGNL1 PRICKLE3 HMBS RILPL2 RAB43 VN1R5 KIR3DL3 PGLYRP2 ZNF217 PYDC5 RUNDC3A GLT6D1 TBC1D19 APOE ABI3BP
DGCR8 RBSN PPARG SHLD1 EIF4EBP3 MMACHC PPM1B THSD1 ARPC1A TSPAN1 NLRP6 VDAC2 DNAH14 CHMP6 TAF3 MCF2 FBXL5 BIRC3 BTLA ANKRD30B ATP6V1E1 IFNA8 NHSL2 TRIM64C NCAM1
CCDC97 NSG1 SLC38A11 SPOCK1 GIPC3 BAZ2B CSGALNACT2 AGPAT4 UNC45A CCDC169-SOHLH2 STAT2 GLIPR1L2 KRT25 ZNF695 GCNT3 NFAT5 OCLN ZBTB35 TRIM48 GPR62 SLC1A3 ZSCAN26 SCN2A EFEMP2 SPATA31A7
ARHGEF2 AHRR GSTM4 GPR83 LRRC31 MORF4L2 TFAP2B H2AC14 JAK1 LY6E RBL2 ACP3 PPARGC1A DCX ZNRF1 TXNIP CCDC83 DCAF10 ARL13B STEAP1 DACT1 PARP1 FITM1 CAPN13 ABLIM1
HOMEZ GCNT1 GHDC EPN2 SART1 RPS17 PCNX4 TARDBP BPIFA1 DEFB103A ZNG1E TMPRSS2 SEMA3A TAFA3 ZSWIM1 PIAS2 AARSD1 PRSS21 RFX2 CCIN OR5K1 PTPRA IFT22 AGXT2 CAMSAP3
CRKL SMAD7 EBF2 ZNF267 ERICH2 MAP2K5 RGS18 KLRF1 OR8J3 ADAMTS5 ATAD1 SMIM40 EFCAB3 CPLX2 LOC102724023 RPS9 ZNF586 OR2AP1 EIF4B TIMM44 PPARD POLR3H ZNF92 CD1E PCDHGB2
SLC22A8 ALPG PFKFB3 ITGB4 PCDHA1 TAS2R20 BICRAL ADGRG4 LHFPL5 ZNF395 CLEC3B RBM7 CLIC2 SPMIP3 CROCC NCOA1 SLCO1C1 B3GNT5 ASGR2 UFC1 ZNF225 PARP10 EFCAB13 PCDHB9 THRA
RPTOR VKORC1 MOBP M1AP GPR171 ZNF397 ABCA9 MTCH2 SPMIP11 CWF19L1 ABHD12B SYNE2 RPP40 HOXC4 TRIB3 GLYATL2 KERA TOX P3H2 NOX3 SNAP47 BRSK1 MEIOC NMBR ADAMTS19
CD4 UPF3A RUVBL1 KPNA2 RAB19 ZNF324B FAM47C CASR MAPK1IP1L SLTM NAF1 OMD ZFHX3 ABCA1 WDR13 WNT8B H2BC14 TRIM24 FSTL5 CDIPT APOBEC3B GABRA2 CLIC4 ZNF3 LIPT2
CSNK1A1 ZNF302 SCGB2B2 NUP50 MYT1L PPP1R12B JMJD7 JMJD7-PLA2G4B FBXO40 TNFSF18 CCDC159 CXXC4 TM4SF20 EIF1AY FKBP1C NANOS2 CSTA METTL22 NME4 MESP2 UGT2A3 S100Z PLXNA3 OPRM1 LGALS3
RRM2 P4HTM ZNF680 MAJIN ABCG2 MYCBPAP SLC27A1 BICRA SLF1 OR4D9 THNSL2 ARHGAP18 SLC1A4 OCEL1 GRXCR2 ZNF726 MX1 MMP1 TRPC7 UGT3A2 RRAS2 TMEM14C TRIP4 PCLAF LIG4
NANOS3 STMND1 PECR ZNF90 ACOT4 FICD RNF25 ZNF614 DENND1C DHX38 DYDC1 RNF41 UBL5 FBXL12 BSPRY PSMB6 F11R SLC6A4 PTCD1 ATP5MF ATP5MF-PTCD1 GRAMD2B GOT1L1 GPM6A DGLUCY
GTF2H3 EIF2B1 ACTN4 XPNPEP3 INPP4A MRPL30 OR4F6 ENTREP1 TECTA MEOX1 BRIP1 NPNT ESR2 PLIN1 PRAMEF14 CC2D1A NLE1 HSPB8 FPR3 F7 TMEM98 FEM1C LANCL2 RPGR TAF4B
GFM2 G6PC3 CALHM5 HCAR2 TM2D1 UFL1 G3BP1 ALDH9A1 GADD45G LRRN4 CYLC2 XAGE2 SPO11 STEAP2 HNF1A LRRC2 GLYATL3 CFHR5 SMIM42 ZNF492 TNK2 NPM2 ANAPC16 AP1AR OMG
ATXN1L TMPRSS11B TM4SF18 SLC37A3 GALNTL5 LYG1 SCARA3 RERGL RSRC2 KNTC1 MYH16 ROS1 CYP7A1 PKHD1L1 RGMB ABCA8 SNRPG ZNF774 TMPRSS3 CTNNA3 SMIM33 ARMH3 NIPAL1 ZKSCAN5 ITGAD
ATP6V0D2 TPTEP2-CSNK1E PCDHA4 CRISPLD1 ZNF93 GUCY2C ST6GALNAC1 LRFN3 PMS2 AIMP2 LYZL2 TUBA8 MED30 ALPK3 ARPC2 CYP4A22 PGLS NEGR1 NIF3L1 MEAK7 TRPC5OS PSMB3 UBTFL1 TRHR ADH7
TNIP1 ALG9 CLDN20 GABRG1 RCC2 GPR85 OR10H1 CNPY4 SLC5A12 ZNF138 OR4P4 OR56B1 EIF4H EIF1AD MEPCE RPL14 FOXR1 MDFI RHOJ EEF1E1 ZNF585A SHROOM3 NUSAP1 STEEP1 MTERF2
HNRNPCL4 TRDN KPNA5 MUC7 DDIT3 FFAR2 SPATA31A1 SPATA31A5 PRRX2 GRID2 TMEM138 CCDC12 RNGTT MUL1 TRAPPC3L DLX6 MYRFL ZNG1B LRRN4CL SRFBP1 CTTNBP2NL ABCA13 LPAR6 U2AF2 LRRC71
CDC42BPA MS4A3 METTL13 BEST3 GMPR LTBP1 PACRG OR6Y1 EPYC DTD1 OR6C76 FAM229B SIGLECL1 XRCC1 MZT1 METTL2A GSTK1 DDX17 HLA-G GAPDHS TSHR PYDC2 DMAC2 EQTN MSANTD3
DPRX PPIH FAM240A CFC1 MYH14 SEC14L4 SLITRK4 ALDH4A1 PLEKHF2 CNIH4 PIAS4 SLC18A1 ELSPBP1 ARL14 SIDT1 ZNF30 ZC3H4 BOC ORM1 SYCE2 MEI4 GID8 CYP27A1 TLR9 RNLS
PSPN FUNDC1 SMCO3 E2F4 ODAM ZNF839 FIBIN PTCRA ALPK1 ACE2 DNAJC15 APOLD1 FEZ2 RBM23 GDI2 TMEM52B ELAC2 TTR SPIC ASB14 GPR19 NQO1 MGME1 VDAC3 IFNL2
RAB5IF KIF23 CTSS BCLAF3 PPP2R3B PDSS2 TCEAL4 GSDMC DRICH1 POLR3D RWDD2B PSMB1 PSMB7 CHTOP OR2L8 TAS2R42 DUS4L CEP120 CSRNP3 TSPAN9 ZNG1F SNF8 TAX1BP1 SCML4 LRRC66
IGF2BP3 RASSF8 NR2F1 CLEC18C ERBIN CENPC CWC15 MLH3 CDC34 DRC11 P2RX2 LACRT GGT1 SPAG16 TIMD4 ANXA2 OR10G4 RUNX2 CST9L PRKDC MCM4 ARHGEF10L SUPT6H ASS1 TRIM40
KIZ AKAP1 PCDHGA5 ZCCHC7 GMNN RETREG2 ARMCX5 VAV1 SPATA9 FMNL1 VSTM2A ACCS MAP6 RXFP2 NAA35 BAG3 FIS1 CYP2C8 TAAR2 TIMELESS UBALD2 PCDHB5 GNG11 TBP SP8
MDFIC2 FCAR AEN FDCSP MAGEC3 REXO2 FAM153A ADCK1 DAPP1 RNASE10 SHOC1 NKTR LGALS13 P2RY12 CATSPERG TEX14 IGBP1C CCDC91 SGCA ZYG11B FCGRT LRRC72 PXDNL ADAM21 SEM1
PDHA2 IL17RA LARP1B FLG2 NEB CTAGE15 PITRM1 ZNF311 CMAS RACK1 CHRNG CEP44 NKAPL ERG28 DDI1 ZNF470 PROSER2 NOL9 DGAT2L6 FNDC1 ZBED6 ZC3H11A APOM SLC2A3 HNRNPCL3
NOS1AP MAPRE2 HCAR3 C1QB ARCN1 RBM8A MARS2 IRGQ PCDHB14 FASLG RNASE9 LSM10 APOC2 OTOP3 UTP20 FAM53B AQP10 CEP20 PI4KB TBC1D8B MSR1 LMO7 ERCC4 MTG1 TRAF3IP2
PLPP6 MARVELD1 EMC4 OR5W2 ZNF709 TSPAN12 TXLNG NT5E NEIL2 KLB PNISR DUSP14 ZNF207 CCN2 HEXD EPG5 PLPPR3 FANCM FKBP3 CYP4F8 VPS25 MYADML2 OR4K14 ZNF525 SYTL5
FGA STRIP1 EPCAM GABRA6 IST1 BCL2L2-PABPN1 ZNF684 SULF1 SLN NCAPH CLPSL2 EXO5 CACNB3 NPIPA5 PCDHA5 RDH8 KCNJ11 BZW2 GJA8 PTPRG ARHGEF26 CNTN5 PCDHGB6 IL32 MGST3
GPRC5C OR6K6 SULT1A1 SULT1A2 MRLN ABCC2 GTPBP2 TOMM5 TMPRSS11D EHF TCEAL2 PBRM1 CFAP126 UBA52 SMPDL3A HACD1 GZMM POLD3 FBXO39 DDI2 TENT2 IFT74 VGLL1 HMGN5 PLAAT3
CERCAM CWC25 TMA7 TOMM20 DEPDC1B SFT2D1 OSCAR RBM10 OR13C8 OR4D10 RMDN1 INHA RCBTB1 FRMPD2 TTC36 EPHX4 HERC2 UBB MKRN2OS NPL SCNN1D CCDC152 SPACA4 SNRPE PRORP
PROSER1 NDUFB7 NAA40 SSX3 FAM81B SIAE GZMK SLC11A2 ZFP62 CC2D2B RAD51C NFIB NICN1 CLCN3 DCTN5 PALB2 NQO2 OSMR SPATA31A6 GATA4 DCAF15 EID1 KRTAP27-1 SDSL SNORC
MMP2 RNF216 IGIP CATSPERB YAP1 ANK3 CLASP2 CA13 CNDP2 PAK4 ZSCAN18 TRPC6 XIRP2 P2RY1 SERPINA6 HOXB8 TOPORS GTF2H5 SERAC1 PKP1 ZC3H7A ATP6V1G3 SLC17A8 TBC1D25 CALHM4
SIRT5 SLC6A20 PLIN2 MALSU1 ABCB1 SLC38A2 WWP2 NPIPB12 ABLIM3 TUBA3C ZNF254 NDUFA5 GPR55 COL15A1 APOBR MICAL1 ZNF813 FABP12 NDUFS4 XAGE1A HOXC6 ZRSR2 FAR2 BTAF1 SPACA6
ZNF517 RND3 DHX34 CHST11 ERLIN2 CEP250 MYOF HNRNPCL1 SAMD13 SCAND3 ITFG2 MYF6 CMC4 NVL EIF2S3B PLPPR2 SLC30A5 PBLD PIK3CG ZNF541 PPP3R1 ILKAP HNRNPH1 ABCC12 LDHC
WNT8A NR2E3 ZNF69 PPP1R1C SPPL2B LSM7 CAPN2 SLC9B2 CRB1 SYCP2 DRG2 PLAC1 AKNAD1 SRSF5 EIF2AK1 VPS8 SCARB1 ZFP36 POLR3C PKD1L2 TSHZ3 HECTD2 ADCYAP1 MYL10 HNRNPA1
EYS LETMD1 CALM1 KLK10 NMUR1 KLHL24 STYXL2 SMTN GFPT2 SLFN13 LMTK2 CCDC182 LSMEM1 ADGRE2 CLEC18A HAO1 NLRP5 CHMP2B AQP9 INSYN2B NOPCHAP1 C4BPA OSTC HEY1 YOD1
RMDN2 OTUD6A SERPINA9 TTC39C CCT2 ATF7IP2 TMEM123 GYPC TKTL1 TXK TEX47 SMKR1 TAS2R31 SLC25A48 AZIN2 STX8 CFAP52 OR4K13 CMKLR1 MECP2 RPL41 ARHGAP27 ACYP1 DRC2 NUDT17

Link: https://ncbi.nlm.nih.gov/gene/171017
